HELLP syndrome
Homo sapiens, Rat Genome Database disease ontology annotations

A severe pre-eclampsia characterized by hemolysis, elevated liver enzyme and low platelet count.

Identifier: DOID:13133
Synonyms: hemolysis, elevated liver enzymes, lowered platelets
Parent terms: is a severe pre-eclampsia; is a syndrome
Evidence codes: IAGP association of genotype and phenotype; IEP expression pattern; ISO sequence orthology

Genes annotated directly (6):
- ADAMTS13 (ADAM metallopeptidase with thrombospondin type 1 motif 13): IEP PMID:12969811
- AHSP (alpha hemoglobin stabilizing protein): IEP PMID:18347943
- CD40LG (CD40 ligand): IEP PMID:23241952
- ERBB2 (erb-b2 receptor tyrosine kinase 2): IEP PMID:9158311
- FAS (Fas cell surface death receptor): ISO PMID:28501275 | susceptibility, IAGP PMID:30066360
- FASLG (Fas ligand): ISO PMID:28501275 | susceptibility, IAGP PMID:30066360
